GOBP_NEGATIVE_REGULATION_OF_PROTEASOMAL_PROTEIN_CATABOLIC_PROCESS
Mus musculus, MSigDB 2026.2.Mm, GO biological process

negative regulation of proteasomal protein catabolic process

Exact source: GO:1901799

Members (68):
- Alad (aminolevulinate, delta-, dehydratase)
- Aqp11 (aquaporin 11)
- Bag5 (BCL2-associated athanogene 5)
- Bag6 (BCL2-associated athanogene 6)
- Caml (calcium modulating ligand)
- Cbx4 (chromobox 4)
- Ccar2 (cell cycle activator and apoptosis regulator 2)
- Clec16a (C-type lectin domain family 16, member A)
- Csnk2a2 (casein kinase 2, alpha prime polypeptide)
- Csnk2b (casein kinase 2, beta polypeptide)
- Ddrgk1 (DDRGK domain containing 1)
- Eif3h (eukaryotic translation initiation factor 3, subunit H)
- F8a (factor 8-associated gene A)
- Fbxo32 (F-box protein 32)
- Fbxo38 (F-box protein 38)
- Fbxw7 (F-box and WD-40 domain protein 7)
- Fhit (fragile histidine triad gene)
- Gabarapl2 (GABA type A receptor associated protein like 2)
- Gipc1 (GIPC PDZ domain containing family, member 1)
- Gsk3b (glycogen synthase kinase 3 beta)
- Hfe (homeostatic iron regulator)
- Hsp90ab1 (heat shock protein 90 alpha (cytosolic), class B member 1)
- Igf2bp2 (insulin-like growth factor 2 mRNA binding protein 2)
- Kat2a (K(lysine) acetyltransferase 2A)
- Klhl40 (kelch-like 40)
- Lamp3 (lysosomal-associated membrane protein 3)
- Map1a (microtubule-associated protein 1 A)
- Mapk3 (mitogen-activated protein kinase 3)
- Marchf7 (membrane associated ring-CH-type finger 7)
- Mtm1 (X-linked myotubular myopathy gene 1)
- N4bp1 (NEDD4 binding protein 1)
- Nop53 (NOP53 ribosome biogenesis factor)
- Ogt (O-linked N-acetylglucosamine (GlcNAc) transferase (UDP-N-acetylglucosamine:polypeptide-N-acetylglucosaminyl transferase))
- Ophn1 (oligophrenin 1)
- Pabpn1l (poly(A)binding protein nuclear 1-like)
- Park7 (Parkinson disease (autosomal recessive, early onset) 7)
- Pbk (PDZ binding kinase)
- Phf20l1 (PHD finger protein 20-like 1)
- Prkcg (protein kinase C, gamma)
- Psme3ip1 (proteasome activator subunit 3 interacting protein 1)
- Psmf1 (proteasome (prosome, macropain) inhibitor subunit 1)
- Rbx1 (ring-box 1)
- Rpl11 (ribosomal protein L11)
- Rybp (RING1 and YY1 binding protein)
- Sco1 (SCO1 cytochrome c oxidase assembly protein)
- Senp1 (SUMO1/sentrin specific peptidase 1)
- Sgta (small glutamine-rich tetratricopeptide repeat (TPR)-containing, alpha)
- Shh (sonic hedgehog signaling molecule)
- Smarcc1 (SWI/SNF related BAF chromatin remodeling complex subunit C1)
- Stk33 (serine/threonine kinase 33)
- Styx (serine/threonine/tyrosine interaction protein)
- Svip (small VCP/p97-interacting protein)
- Taf9 (TATA-box binding protein associated factor 9)
- Tlk2 (tousled-like kinase 2 (Arabidopsis))
- Trim39 (tripartite motif-containing 39)
- Ttc36 (tetratricopeptide repeat domain 36)
- Ubxn1 (UBX domain protein 1)
- Ubxn2a (UBX domain protein 2A)
- Uchl5 (ubiquitin carboxyl-terminal esterase L5)
- Usp14 (ubiquitin specific peptidase 14)
- Usp19 (ubiquitin specific peptidase 19)
- Usp25 (ubiquitin specific peptidase 25)
- Usp26 (ubiquitin specific peptidase 26)
- Usp38 (ubiquitin specific peptidase 38)
- Usp5 (ubiquitin specific peptidase 5 (isopeptidase T))
- Usp7 (ubiquitin specific peptidase 7)
- Usp9x (ubiquitin specific peptidase 9, X chromosome)
- Wac (WW domain containing adaptor with coiled-coil)
